Organism: Caenorhabditis elegans
Source: Gene Ontology annotations
Aspect: molecular function
Evidence codes: IBA biological aspect of ancestor

Genes annotated directly: enables, IBA (6):
glt-6 glt-3 glt-4 glt-5 glt-1 glt-7

Further genes annotated to more specific terms (3):
mfsd-12, C09E8.1, unc-47

GO term: neutral L-amino acid transmembrane transporter activity
Enables the transfer of neutral L-amino acids from one side of a membrane to the other. Neutral amino acids have side chains with no charge at pH 7.3.
Identifier: GO:0015175
Synonyms: neutral amino acid transmembrane transporter activity
Parent terms: is a amino acid transmembrane transporter activity
Child terms with annotated genes: neutral L-amino acid:sodium symporter activity (1); glycine transmembrane transporter activity (2); L-cysteine transmembrane transporter activity (1)
